Organism: Rattus norvegicus
Source: Reactome, Enrichment Map gene sets
Note: members projected from human orthologs

Genes (71):
- Aaas (aladin WD repeat nucleoporin)
- AC109542.1
- Ago1 (argonaute RISC component 1)
- Ago2 (argonaute RISC catalytic component 2)
- Ago3 (argonaute RISC catalytic component 3)
- Ago4 (argonaute RISC component 4)
- Dicer1 (dicer 1 ribonuclease III)
- ENSRNOG00000062927
- ENSRNOG00000066901
- H2ab2 (H2A.B variant histone 2)
- H2ac10 (H2A clustered histone 10)
- H2ac18 (H2A clustered histone 18)
- H2ac4 (H2A clustered histone 4)
- H2aj (H2A.J histone)
- H2ax (H2A.X variant histone)
- H2az2 (H2A.Z variant histone 2)
- H2bc1 (H2B clustered histone 1)
- H2bc12 (H2B clustered histone 12)
- H2bc27 (H2B clustered histone 27)
- H3c15 (H3 clustered histone 15)
- H3f3b (H3.3 histone B)
- H4c1 (H4 clustered histone 1)
- Hist1h2bc
- Hist1h2bo (histone cluster 1 H2B family member O)
- Hist1h2bq (histone cluster 1 H2B family member Q)
- Ipo8 (importin 8)
- LOC120098305 (DNA-directed RNA polymerases I, II, and III subunit RPABC3-like)
- Ndc1 (NDC1 transmembrane nucleoporin)
- Nup107 (nucleoporin 107)
- Nup133 (nucleoporin 133)
- Nup153 (nucleoporin 153)
- Nup155 (nucleoporin 155)
- Nup160 (nucleoporin 160)
- Nup188 (nucleoporin 188)
- Nup205 (nucleoporin 205)
- Nup210 (nucleoporin 210)
- Nup214 (nucleoporin 214)
- Nup35 (nucleoporin 35)
- Nup37 (nucleoporin 37)
- Nup42 (nucleoporin 42)
- Nup43 (nucleoporin 43)
- Nup50 (nucleoporin 50)
- Nup54 (nucleoporin 54)
- Nup58 (nucleoporin 58)
- Nup62 (nucleoporin 62)
- Nup85 (nucleoporin 85)
- Nup88 (nucleoporin 88)
- Nup93 (nucleoporin 93)
- Nup98 (nucleoporin 98 and 96 precursor)
- Polr2a (RNA polymerase II subunit A)
- Polr2b (RNA polymerase II subunit B)
- Polr2c (RNA polymerase II subunit C)
- Polr2d (RNA polymerase II subunit D)
- Polr2e (RNA polymerase II, I and III subunit E)
- Polr2f (RNA polymerase II, I and III subunit F)
- Polr2g (RNA polymerase II subunit G)
- Polr2i (RNA polymerase II subunit I)
- Polr2j (RNA polymerase II subunit J)
- Pom121 (POM121 transmembrane nucleoporin)
- Prkra (protein activator of interferon induced protein kinase EIF2AK2)
- Rae1 (ribonucleic acid export 1)
- Ran (RAN, member RAS oncogene family)
- Ranbp2 (RAN binding protein 2)
- Sec13 (SEC13, nuclear pore and COPII component)
- Tarbp2 (Tarbp2 subunit of RISC loading complex)
- Tnrc6a (trinucleotide repeat containing adaptor 6A)
- Tnrc6b (trinucleotide repeat containing adaptor 6B)
- Tnrc6c (trinucleotide repeat containing adaptor 6C)
- Tpr (translocated promoter region, nuclear basket protein)
- Tsn (translin)
- Tsnax (translin-associated factor X)

Pathway: Gene Silencing by RNA
Identifier: 10185175
